Organism: Pseudomonas aeruginosa PAO1
Source: Gene Ontology annotations
Aspect: cellular component
Evidence codes: IBA biological aspect of ancestor; IEA electronic annotation

Genes annotated directly (2):
- secA (preprotein translocase subunit SecA): part of, IBA; IEA
- secY (preprotein translocase subunit SecY): part of, IBA

GO term: cell envelope Sec protein transport complex
A transmembrane protein complex involved in the translocation of proteins across the cytoplasmic membrane. In Gram-negative bacteria, Sec-translocated proteins are subsequently secreted via the type II, IV, or V secretion systems. Sec complex components include SecA, D, E, F, G, Y and YajC.
Identifier: GO:0031522
Parent terms: is a intracellular protein-containing complex
